Joubert Syndrome 12
Homo sapiens, Rat Genome Database disease ontology annotations

Identifier: DOID:9000923
Synonyms: JBTS12
Parent terms: is a Joubert syndrome; is a acrocallosal syndrome
Evidence codes: IAGP association of genotype and phenotype

Genes annotated directly (1):
- KIF7 (kinesin family member 7): IAGP from ClinVar; IAGP from ClinVar PMID:25741868
